Organism: Homo sapiens
Source: Harmonizome
Gene-disease associations curated from genetic association studies

PLA2G2A (coronary artery disease risk factors; disease cluster belonging to disease group cardiovascular (Genetic Association Database))
F2, F5, MTHFR (alcoholism; osteonecrosis; thrombophilia; thrombosis; disease cluster belonging to disease group chemdependency (Genetic Association Database))
APOE (brain ischemia; cerebral infarction; intracranial aneurysm; subarachnoid hemorrhage; disease cluster belonging to disease group cardiovascular (Genetic Association Database))
HLA-G (fetal diseases; infection; disease cluster belonging to disease group unknown (Genetic Association Database))
CYP1A1, TF (anemia, iron deficiency)
IRF6 (cleft lip;)
FHIT (transcriptional inactivation of the fhit gene; disease cluster belonging to disease group cancer (Genetic Association Database))
EDN1 (left ventricular hypertrophy; blood pressure, arterial; disease cluster belonging to disease group cardiovascular (Genetic Association Database))
MPZ (charcot-marie-tooth disease; demyelinating diseases; peripheral nervous system diseases; disease cluster belonging to disease group neurological (Genetic Association Database))
APOE (body weight; congenital heart defects; growth disorders; heart defects, congenital; disease cluster belonging to disease group unknown (Genetic Association Database))
MLH1, MSH6 (colonic neoplasms; colorectal neoplasms, hereditary nonpolyposis; microsatellite instability; disease cluster belonging to disease group cancer (Genetic Association Database))
ACE (carotid arterial wall thickness; disease cluster belonging to disease group cardiovascular (Genetic Association Database))
G6PD, SLCO1B1, UGT1A1 (hyperbilirubinemia, hereditary)
ELP1 (familial dysautonomia; OMIM mapping confirmed by DO. [SN]. (Human Disease Ontology, DOID_11589))
MTHFR (cataract; exfoliation syndrome; glaucoma, open-angle; disease cluster belonging to disease group vision (Genetic Association Database))
CCL2, CCR2, CRP, CX3CR1, ICAM1, TNF (atherosclerosis; obesity; disease cluster belonging to disease group cardiovascular (Genetic Association Database))
AHSG, CYP17A1, RUNX2 (bone size; disease cluster belonging to disease group other (Genetic Association Database))
OGG1 (atrophy; dna damage; gastritis, atrophic; metaplasia; stomach neoplasms; disease cluster belonging to disease group cancer (Genetic Association Database))
HBB (beta thalassemia; beta-thalassemia; hemoglobin sc disease; heterozygous haemoglobin s; sickle cell trait; disease cluster belonging to disease group hematological (Genetic Association Database))
IL1RN (enhanced il-1beta production; disease cluster belonging to disease group other (Genetic Association Database))
ADRB3, ALDH2 (elevated liver enzymes and metabolic syndrome; disease cluster belonging to disease group metabolic (Genetic Association Database))
BRCA2, PALB2 (fanconi anemia; fanconi's anemia; kidney neoplasms; nephroblastoma; wilms tumor; disease cluster belonging to disease group cancer (Genetic Association Database))
ADRB2, IL4R, TNF (anemia, sickle cell; apoplexy; sickle cell anemia; stroke; disease cluster belonging to disease group hematological (Genetic Association Database))
GRM8 (delirium tremens, alcohol withdrawal-induced; seizures, alcohol withdrawal-induced; disease cluster belonging to disease group chemdependency (Genetic Association Database))
HLA-B (ahg deficiency disease; arthritis; hemophilia a; synovitis; disease cluster belonging to disease group hematological (Genetic Association Database))
IL10 (lymphoma, large b-cell, diffuse; lymphoma, large-cell, diffuse; remission, spontaneous; disease cluster belonging to disease group cancer (Genetic Association Database))
TNFRSF14 (brill-symmers disease; chromosome deletion; lymphoma, follicular; disease cluster belonging to disease group cancer (Genetic Association Database))
CSF3R (leukemia, myeloid; myelodysplastic syndrome; disease cluster belonging to disease group cancer (Genetic Association Database))
FGA, FGB, FGG (myocardial infarct; thromboembolism, venous; thrombosis, deep vein; disease cluster belonging to disease group cardiovascular (Genetic Association Database))
ESR1 (aortic valve sclerosis; disease cluster belonging to disease group cardiovascular (Genetic Association Database))

Collection: GAD Gene-Disease Associations
